GO term: polarity specification of dorsal/ventral axis
Species: Drosophila melanogaster
Database: Gene Ontology annotations
Description: Any process resulting in the establishment of polarity along the dorsal/ventral axis.
Identifier: GO:0009951
Synonyms: polarity specification of dorsal-ventral axis; polarity specification of dorsoventral axis
Parent terms: is a specification of axis polarity; part of dorsal/ventral axis specification
Aspect: biological process
Evidence codes: IMP mutant phenotype

Genes annotated directly (6):
- mus301 (mutagen-sensitive 301): involved in, IMP PMID:9362456
- sel (seele): involved in, IMP PMID:20970335
- spn-A (spindle A): involved in, IMP PMID:9362456
- spn-B (spindle B): involved in, IMP PMID:9362456
- spn-D (spindle D): involved in, IMP PMID:9362456
- spn-E (spindle E): involved in, IMP PMID:9362456
